ubiquitin-like modifier activating enzyme activity
Xenopus laevis, Gene Ontology annotations

Catalysis of the activation of small proteins, such as ubiquitin or ubiquitin-like proteins, through the formation of an ATP-dependent high-energy thiolester bond.

Identifier: GO:0008641
Parent terms: is a ligase activity, forming carbon-sulfur bonds; is a catalytic activity, acting on a protein; is a ATP-dependent activity
Child terms with annotated genes: ubiquitin activating enzyme activity (2); NEDD8 activating enzyme activity (3); SUMO activating enzyme activity (3); URM1 activating enzyme activity (1); UFM1 activating enzyme activity (1)
Aspect: molecular function
Evidence codes: IEA electronic annotation

Genes annotated directly: enables, IEA (10):
uba3.S, uba1.L, uba2.L, sae1.L, uba2.S, uba5.S, uba3.L, uba1.S, nae1.S, mocs3.L
